Relations of Homo sapiens HSPB2 in curated interaction databases, through Pathway Commons

HSPB2 interacts with A1CF (IntAct/BioGRID) [PMID 32296183]; A2M (IntAct/BioGRID) [PMID 26465331]; ABCC9 (IntAct/BioGRID) [PMID 26465331]; ABCD4 (IntAct/BioGRID) [PMID 26465331]; ACAA2 (IntAct/BioGRID) [PMID 26465331]; ACTA1 (IntAct/BioGRID) [PMID 26465331]; ACTB (IntAct/BioGRID) [PMID 26465331]; ACTC1 (IntAct/BioGRID) [PMID 26465331]; ACTG1 (IntAct/BioGRID) [PMID 26465331]; AGAP11 (IntAct/BioGRID) [PMID 26465331]; ALDH2 (IntAct/BioGRID) [PMID 26465331]; ALDOA (IntAct/BioGRID) [PMID 26465331]; APP (IntAct) [PMID 32814053]; AR (BioGRID) [PMID 17974989]; ASAH1 (IntAct/BioGRID) [PMID 26465331]; ATF7IP (BioGRID) [PMID 33961781]; ATP5F1A (IntAct/BioGRID) [PMID 26465331]; ATP6V1E1 (IntAct/BioGRID) [PMID 26465331]; B2M (IntAct/BioGRID) [PMID 26465331]; BAG3 (IntAct/BioGRID) [PMID 32296183, 33961781]; BEX2 (IntAct/BioGRID) [PMID 32296183]; BEX4 (IntAct/BioGRID) [PMID 26465331]; BGN (IntAct/BioGRID) [PMID 26465331]; BICRAL (IntAct/BioGRID) [PMID 32296183]; BTBD9 (BioGRID) [PMID 33961781].
HSPB2 interacts with C1QA (IntAct/BioGRID) [PMID 26465331]; CACNA1C (IntAct) [PMID 26465331]; CAPZA2 (IntAct/BioGRID) [PMID 26465331]; CCDC102A (BioGRID) [PMID 33961781]; CEP19 (IntAct/BioGRID) [PMID 32296183]; CFTR (BioGRID) [PMID 23155000]; CHD8 (BioGRID) [PMID 33961781]; CKM (IntAct/BioGRID) [PMID 26465331]; CLK4 (HPRD) [PMID 12705895]; CMYA5 (IntAct/BioGRID) [PMID 26465331]; COA7 (BioGRID) [PMID 33961781]; CRYAA (BioGRID) [PMID 12601044]; CRYAB (IntAct/BioGRID) [PMID 10625651, 12601044, 23188086, 23532854, 26465331]; CRYGC (BioGRID) [PMID 12601044]; CTSB (IntAct/BioGRID) [PMID 26465331]; CTSD (IntAct/BioGRID) [PMID 26465331]; CYP1B1 (IntAct/BioGRID) [PMID 26465331]; DAXX (BioGRID) [PMID 11003656]; DCTN1 (IntAct/BioGRID) [PMID 26465331]; DCTN6 (IntAct/BioGRID) [PMID 26465331]; DDIT4 (IntAct/BioGRID) [PMID 26465331]; DMPK (BioGRID/HPRD) [PMID 9490724, 10625651]; DUSP1 (IntAct/BioGRID) [PMID 26465331]; EEF1A1 (IntAct/BioGRID) [PMID 26465331]; EEF2 (IntAct) [PMID 26465331].
HSPB2 interacts with EIF4A2 (IntAct/BioGRID) [PMID 26465331]; EIF4E (BioGRID) [PMID 20101233]; ENKD1 (IntAct/BioGRID) [PMID 32296183]; ENO1 (IntAct/BioGRID) [PMID 26465331]; ENO3 (IntAct/BioGRID) [PMID 26465331]; ETFA (IntAct/BioGRID) [PMID 26465331]; FHL2 (IntAct/BioGRID) [PMID 26465331]; FLNC (IntAct/BioGRID) [PMID 26465331]; FYN (IntAct) [PMID 31585087]; GAPDH (IntAct/BioGRID) [PMID 26465331]; GARS1 (IntAct/BioGRID) [PMID 26465331]; GUK1 (IntAct) [PMID 26465331]; HADHB (IntAct/BioGRID) [PMID 26465331]; HNRNPD (BioGRID) [PMID 21245386]; HOXB9 (IntAct/BioGRID) [PMID 32296183]; HSF1 (BioGRID) [PMID 19597476]; HSPB1 (BioGRID) [PMID 33961781]; HSPB3 (BioGRID/HPRD) [PMID 10625651]; HSPB8 (IntAct/BioGRID) [PMID 11342557, 14594798]; KANK2 (IntAct/BioGRID) [PMID 32296183]; KAT14 (BioGRID) [PMID 33961781]; KCTD10 (BioGRID) [PMID 33961781]; L3MBTL2 (BioGRID) [PMID 33961781]; LACTB (BioGRID) [PMID 33961781]; LGALS1 (IntAct/BioGRID) [PMID 26465331].
HSPB2 interacts with LMO1 (IntAct/BioGRID) [PMID 32296183]; LMO3 (IntAct/BioGRID) [PMID 32296183]; MAPKAPK5 (BioGRID) [PMID 9628874]; MAX (BioGRID) [PMID 33961781]; MB (IntAct/BioGRID) [PMID 26465331]; MBIP (BioGRID) [PMID 33961781]; MCCC2 (IntAct/BioGRID) [PMID 26465331]; MDH1 (IntAct/BioGRID) [PMID 26465331]; MERTK (IntAct) [PMID 31585087]; MGA (BioGRID) [PMID 33961781]; MISP (IntAct/BioGRID) [PMID 32296183]; MLF2 (IntAct/BioGRID) [PMID 26465331]; MT-CO1 (IntAct/BioGRID) [PMID 26465331]; MT-CO2 (IntAct/BioGRID) [PMID 26465331]; MT-CO3 (IntAct/BioGRID) [PMID 26465331]; MYBPC3 (IntAct/BioGRID) [PMID 26465331]; MYH6 (IntAct/BioGRID) [PMID 26465331]; MYOM2 (IntAct/BioGRID) [PMID 26465331]; MYOZ2 (IntAct/BioGRID) [PMID 26465331]; NARS1 (IntAct/BioGRID) [PMID 26465331]; NDUFA13 (IntAct/BioGRID) [PMID 26465331]; NDUFA6 (IntAct/BioGRID) [PMID 26465331]; NT5DC2 (IntAct/BioGRID) [PMID 26465331]; PARVA (IntAct/BioGRID) [PMID 26465331]; PATZ1 (IntAct/BioGRID) [PMID 32296183].
HSPB2 interacts with PCGF6 (BioGRID) [PMID 33961781]; PGM1 (IntAct/BioGRID) [PMID 26465331]; PKP2 (IntAct/BioGRID) [PMID 26465331]; POGZ (IntAct/BioGRID) [PMID 32296183]; PPM1K (IntAct/BioGRID) [PMID 26465331]; PRR35 (IntAct/BioGRID) [PMID 32296183]; PSAP (IntAct) [PMID 26465331]; RFPL3 (IntAct/BioGRID) [PMID 32296183]; RPL11 (IntAct/BioGRID) [PMID 26465331]; RPL36A (BioGRID) [PMID 26465331]; RPL36AL (IntAct/BioGRID) [PMID 26465331]; RPS11 (IntAct/BioGRID) [PMID 26465331]; RPS6KA5 (HPRD) [PMID 9687510]; RYR2 (IntAct/BioGRID) [PMID 26465331]; SDF2 (IntAct/BioGRID) [PMID 26465331]; SDHA (IntAct/BioGRID) [PMID 26465331]; SLC2A1 (IntAct/BioGRID) [PMID 26465331]; SNCA (BioGRID) [PMID 21905118]; SNU13 (IntAct/BioGRID) [PMID 26465331]; SNX18 (IntAct/BioGRID) [PMID 32296183]; TATDN1 (IntAct/BioGRID) [PMID 26465331]; TCAP (IntAct/BioGRID) [PMID 26465331]; TGFB1I1 (BioGRID) [PMID 24831009]; THEMIS2 (IntAct/BioGRID) [PMID 26465331]; THUMPD2 (IntAct/BioGRID) [PMID 26465331].
HSPB2 interacts with TLX3 (IntAct/BioGRID) [PMID 32296183]; TNF (BioGRID) [PMID 21245386]; TNNI3 (IntAct/BioGRID) [PMID 26465331]; TRAF2 (BioGRID) [PMID 18950704]; TRAF6 (BioGRID) [PMID 18950704]; TRIM33 (BioGRID) [PMID 33961781]; TTN (IntAct/BioGRID) [PMID 26465331]; TXNIP (IntAct/BioGRID) [PMID 26465331]; UBE2I (BioGRID) [PMID 19597476, 23155000]; UBL5 (BioGRID) [PMID 12705895]; VAV1 (IntAct) [PMID 31585087]; VEZF1 (IntAct/BioGRID) [PMID 32296183]; WDR1 (IntAct/BioGRID) [PMID 26465331]; WWOX (IntAct/BioGRID) [PMID 32296183]; YEATS2 (BioGRID) [PMID 33961781]; YPEL3 (BioGRID) [PMID 32296183]; ZNF335 (IntAct/BioGRID) [PMID 26465331]; ZZZ3 (BioGRID) [PMID 33961781].